histone H4K16 acetyltransferase activity
Mus musculus, Gene Ontology annotations

Catalysis of the reaction: acetyl-CoA + histone H4 L-lysine (position 16) = CoA + histone H4 N6-acetyl-L-lysine (position 16). This reaction represents the addition of an acetyl group to the lysine at position 16 of histone H4.

Identifier: GO:0046972
Synonyms: histone acetylase activity (H4-K16 specific); histone acetyltransferase activity (H4-K16 specific); histone lysine acetyltransferase activity (H4-K16 specific)
Parent terms: is a histone H4 acetyltransferase activity
Aspect: molecular function
Evidence codes: IBA biological aspect of ancestor; IDA direct assay; IEA electronic annotation; IMP mutant phenotype; ISO sequence orthology; ISS sequence or structural similarity

Genes annotated directly (4):
- Kat8 (K(lysine) acetyltransferase 8): contributes to, ISS; ISO | enables, IMP PMID:23523075; IDA PMID:24898753; IMP PMID:28506985; IMP PMID:31794431; 3 more
- Kat5 (K(lysine) acetyltransferase 5): enables, IBA; IEA; ISO
- Ing3 (inhibitor of growth family, member 3): enables, IEA
- Kat6a (K(lysine) acetyltransferase 6A): enables, ISO

Shown not to apply (4):
- Ing4 (inhibitor of growth family, member 4): contributes to, ISS
- Jade1 (jade family PHD finger 1): contributes to, ISS
- Jade2 (jade family PHD finger 2): enables, ISS
- Kat7 (K(lysine) acetyltransferase 7): enables, ISS
